GO term: positive regulation of Fc receptor mediated stimulatory signaling pathway
Species: Xenopus tropicalis
Database: Gene Ontology annotations
Description: Any process that increases the rate, frequency or extent of the Fc receptor mediated stimulatory signaling pathway.
Identifier: GO:0060369
Synonyms: positive regulation of Fc receptor mediated stimulatory signalling pathway
Parent terms: is a positive regulation of signal transduction; is a positive regulation of immune response; is a regulation of Fc receptor mediated stimulatory signaling pathway
Regulates: positively regulates Fc receptor mediated stimulatory signaling pathway
Aspect: biological process
Evidence codes: IBA biological aspect of ancestor

Genes annotated directly (1):
- cd226 (CD226 molecule): involved in, IBA
